STAT6 (signal transducer and activator of transcription 6)
Homo sapiens, ChEA3, ARCHS4 co-expression library

Content: the 300 genes whose expression follows the factor's most closely across public RNA-seq samples

Co-expressed genes (300):
FMNL1, ARAP1, GRK2, ARHGEF1, ARHGAP30, GMIP, WAS, ZBTB7B, EFHD2, NBEAL2, ARHGAP45, AKNA, MYO1F, CCDC88B, ARRB2, CSK, SBNO2, CORO1A, NADK, EHBP1L1, ADGRE5, HLA-A, VASP, TYK2, ABTB1,
TCIRG1, PLCB2, ARHGAP27, ZDHHC18, FGR, NFAM1, PPP1R18, ATG16L2, GPSM3, SPI1, ARHGAP4, SMAP2, HCK, GNAI2, HLA-B, LRP10, SH3BP1, PSD4, IL4R, PIK3CD, SUN2, CYTH4, NCF2, HCLS1, STK10,
MOB3A, ABCA7, ITGB2, LSP1, ADAM8, PTPN6, ALOX5, SIPA1, ICAM3, KLF13, TNFRSF14, DOK3, RIN3, CD37, ELF4, XPO6, FGD3, LILRB3, CFP, WIPF1, MYO9B, SLC12A9, PRKCD, RASGRP2, RARA,
RPS6KA1, CTSS, CYTH1, PARVG, HLA-E, CXCR1, MVP, TNFRSF10C, TXNIP, MAP3K3, CXCR2, DPEP2, PBX2, CEACAM3, MCL1, LRRC25, TNFRSF1B, LCP1, LGALS9, EVI2B, FBRS, NCF1C, NCF1B, ADGRE3, PPP1R9B,
LENG8, PARP10, MNDA, LILRB2, DNM2, TLR8, GRK6, SHKBP1, NCF4, SECTM1, LYN, LRCH4, R3HDM4, LAPTM5, NCF1, IL17RA, RAC2, PTK2B, ADCY7, TGFB1, RASGRP4, RAB43, HLA-C, TAP2, FPR1,
MLLT6, SIRPB2, P2RY13, EML3, FRAT1, LIMD2, IL6R, PTAFR, RXRA, JAML, TMC6, OGFR, LFNG, GLT1D1, CTDSP1, ANXA11, CYBA, TRIM25, DOCK2, FPR2, MMP25, FAM157A, RGS14, WDTC1, MAP3K11,
ZYX, MSN, DENND3, FAM78A, MPEG1, CSF3R, TMC8, UNC13D, RASSF2, TLN1, RAPGEF1, KLF2, RASAL3, STAT5B, TRANK1, VNN2, SIRPB1, THEMIS2, ITGAX, MYO1G, ADGRG3, TFEB, OSCAR, PLEKHO2, SAP25,
HDAC7, TNFRSF1A, TMEM259, C5AR1, FCN1, SH3BP2, DOCK8, BTN3A1, PPP6R1, CARD11, PACS1, CSNK1G2, YPEL3, TAP1, FCGR3B, LILRA1, TBC1D10C, SLC6A6, SIGLEC5, UNC93B1, TEPSIN, SYK, MAN2B1, ATP2A3, ISY1-RAB43,
DENND4B, HK3, PILRA, ARHGEF2, AP5B1, ARHGEF18, MARK2, MXD1, HRH2, FCGR3A, S1PR4, LILRA6, DENND1C, FLOT2, PGGHG, LILRA2, STK40, MBOAT7, CRTC2, MYO15B, ARHGAP25, SASH3, STXBP2, FRAT2, PITPNM1,
ENGASE, LITAF, APBB1IP, ITGAL, FAM53B, MICAL1, DBNL, NFKB2, RASSF3, TYMP, HDAC10, ABHD17A, PREX1, MED25, RASSF5, GAK, HCG27, PRKD2, DEF6, CHST15, PPP1R12C, RHOG, KDM2A, MKNK2, SSH2,
CCR3, LCP2, PNPLA6, DYSF, PXN, KHNYN, RNF166, FFAR2, BCL3, ACAP1, SIGLEC14, IKZF1, CARMIL2, INPP5D, SH3BP5L, CD53, JADE2, TLR6, SELL, PROK2, MGAT1, FAM193B, WDR81, ANKRD13D, FGL2,
PLBD1, IGF2R, ETS1, SLC45A4, ANAPC2, PHOSPHO1, TNIP1, PSTPIP1, NLRC4, UBA7, CDC42SE1, CLEC7A, RGS19, PTPRJ, GSDMD, IMPDH1, GIMAP8, PBXIP1, TBC1D2B, TMEM63A, NLRC5, CLASRP, TTC7A, RNF44, TLR4
